orofacial cleft 10
Mus musculus, Alliance of Genome Resources disease annotations

An orofacial cleft that has material basis in mutation in the SUMO1 gene on chromosome 2q33.

Identifier: DOID:0080403
Synonyms: nonsyndromic cleft lip with or without cleft palate 10; OFC10
Parent terms: is a orofacial cleft
Evidence codes: IEA electronic annotation

Associated genes (1):
- Sumo1 (small ubiquitin-like modifier 1): implicated via orthology, IEA based on SUMO1 (Hsa)
